Organism: Mus musculus
Source: miEAA, miRTarBase mature

microRNAs (4):
- mmu-miR-188-3p
- mmu-miR-2183
- mmu-miR-3057-3p
- mmu-miR-568

microRNA set: Tshz3
